Organism: Drosophila melanogaster
Source: FlyBase phenotype annotations (phenotypic class, or the anatomical structure affected)

Genes whose perturbation gives this phenotype (8):
- ccb (central complex broad): ccb<ks145> PMID:8478679
- ey (eyeless): ey<D1Da> PMID:11153010
- tay: tay<1> PMID:18446784
- cex (central complex): cex<KS181> PMID:10573866; cex<KS181> PMID:8478679
- nob: nob<KS49> PMID:10573866; nob<KS49> PMID:8282851; nob<KS49> PMID:8126596; 1 more
- drl (derailed): drl<R343> PMID:9767102; drl<2> PMID:9767102
- oc (ocelliless): oc<1> PMID:10573866; oc<1> PMID:7576627; oc<γa1> PMID:7576627
- fdl (fused lobes): fdl<P> PMID:10623899

Phenotype: protocerebral bridge
A handle bar-shaped synaptic neuropil located just posterior to the fan-shaped body. Its lateral edge ends at the posterior end of the inferior clamp (ICL) near the medial equatorial fascicle (MEF). A row of 18 connected slices (9 on each side of the midline, numbered 1-9 from medial to lateral) that forms a dorso-posteriorly located part of the central complex embedded in the cortex between the calyces of the two mushroom bodies.
Identifier: FBbt:00003668
Synonyms: PB; PCB
Parent terms: is a synaptic neuropil domain; part of adult central complex
Child terms with annotated genes: protocerebral bridge glomerulus (1)
